microRNA set: CEACAM1
Species: Homo sapiens
Database: miEAA, NPInter mature

microRNAs (14):
hsa-miR-205-3p, hsa-miR-29a-3p, hsa-miR-29b-2-5p, hsa-miR-29c-3p, hsa-miR-3127-5p, hsa-miR-4257, hsa-miR-4323, hsa-miR-485-3p, hsa-miR-513a-3p, hsa-miR-548i, hsa-miR-577, hsa-miR-583, hsa-miR-767-3p, hsa-miR-98-5p
